# increased total tissue mass

Organism: Mus musculus
Source: Mouse Genome Informatics, Mammalian Phenotype annotations of single-gene genotypes
Further genes annotated only to more specific terms: 369

increased physical bulk or volume of the body including lean body mass, fat body mass, and bone tissue

Genes whose perturbation gives this phenotype (1):
- Fcrl2 (Fc receptor like 2): Fcrl2<tm1Lex>/Fcrl2<tm1Lex>

Identifier: MP:0012323
Parent terms: is a abnormal total tissue mass
Child terms with annotated genes: increased body weight (370)
